# Calcifying Odontogenic Cyst

Organism: Homo sapiens
Source: DisGeNET, all sources
Class: Anatomical Abnormality

Score below 0.1, mostly text-mined (15):
CTNNB1 AMBN BRAF MLANA HIF1A TNC KRAS PCNA RPE65 TP53 UVRAG TP63 PDPN CKAP4 RTL1

UMLS: C0206740
